Organism: Xenopus tropicalis
Source: Gene Ontology annotations
Aspect: biological process
Evidence codes: IBA biological aspect of ancestor; IEA electronic annotation

Genes annotated directly (3):
- ppp4r3a (protein phosphatase 4 regulatory subunit 3A): involved in, IBA
- dek (DEK proto-oncogene): acts upstream of or within, IEA | involved in, IBA
- ppp4r3b (protein phosphatase 4 regulatory subunit 3B): involved in, IBA

Further genes annotated to more specific terms (26):
- cgas (cyclic GMP-AMP synthase)
- cyren (cell cycle regulator of NHEJ)
- fancb (FA complementation group B)
- fignl1 (fidgetin-like 1)
- foxm1 (forkhead box M1)
- hdgfl2 (HDGF like 2)
- helb (helicase (DNA) B)
- klhl15 (kelch like family member 15)
- LOC100497907
- LOC101732237
- LOC105947450 (uncharacterized LOC105947450)
- LOC116408313 (protein TASOR-like)
- parpbp (PARP1 binding protein)
- plk1 (polo like kinase 1)
- polq (polymerase (DNA directed), theta)
- prmt1 (protein arginine methyltransferase 1)
- rmi2 (RecQ mediated genome instability 2)
- rnf126 (ring finger protein 126)
- rtel1 (regulator of telomere elongation helicase 1)
- shld2 (shieldin complex subunit 2)
- skp2 (S-phase kinase-associated protein 2, E3 ubiquitin protein ligase)
- slf1 (SMC5-SMC6 complex localization factor 1)
- tex15 (testis expressed 15, meiosis and synapsis associated)
- tp53bp1 (tumor protein p53 binding protein 1)
- wdr48 (WD repeat domain 48)
- znf365 (zinc finger protein 365)

GO term: regulation of double-strand break repair
Any process that modulates the frequency, rate or extent of double-strand break repair.
Identifier: GO:2000779
Parent terms: is a regulation of DNA repair
Regulates: regulates double-strand break repair
Child terms with annotated genes: regulation of double-strand break repair via homologous recombination (22); negative regulation of double-strand break repair (13); positive regulation of double-strand break repair (10); regulation of double-strand break repair via nonhomologous end joining (2)
